meiotic sister chromatid arm separation
Schizosaccharomyces pombe, Gene Ontology annotations

The cell cycle process in which sister chromatid arms are physically detached from each other during meiosis.

Identifier: GO:0051755
Parent terms: is a meiotic cell cycle process; part of meiosis I; part of meiotic sister chromatid separation
Aspect: biological process
Evidence codes: EXP inferred from experiment; IMP mutant phenotype

Genes annotated directly (2):
- hhp1 (serine/threonine protein kinase (CK1 family) Hhp1): involved in, EXP PMID:33888556
- hhp2 (serine/threonine protein kinase (CK1 family) Hhp2): involved in, IMP PMID:20383139
